Organism: Caenorhabditis elegans
Source: Alliance of Genome Resources disease annotations
Evidence codes: IEA electronic annotation

Associated genes (2):
- nte-1 (Patatin-like phospholipase domain-containing protein ZK370.4): implicated via orthology, IEA based on PNPLA6 (Hsa)
- nte-2 (Putative patatin-like phospholipase domain-containing protein M110.7): implicated via orthology, IEA based on PNPLA6 (Hsa)

Disease: hereditary spastic paraplegia 39
A hereditary spastic paraplegia that has material basis in mutation in the PNPLA6 gene on chromosome 19p13.
Identifier: DOID:0110790
Synonyms: autosomal recessive spastic paraplegia 39; autosomal recessive spastic paraplegia type 39; NTEMND; NTE-related motor neuron disorder; spastic paraplegia 39; spastic paraplegia due to neuropathy target esterase mutation
Parent terms: is a autosomal recessive disease; is a hereditary spastic paraplegia
